Organism: Homo sapiens
Source: GenCC gene-disease validity submissions

Genes (1):
- RNF2 (ring finger protein 2): strong (autosomal dominant, Labcorp Genetics (formerly Invitae)) PMID:33864376; moderate (autosomal dominant, PanelApp Australia) PMID:33864376

Disease: Luo-Schoch-Yamamoto syndrome
Identifier: MONDO:0859171
